cell cortex
Homo sapiens, Gene Ontology annotations

The region of a cell that lies just beneath the plasma membrane and often, but not always, contains a network of actin filaments and associated proteins.

Identifier: GO:0005938
Parent terms: is a cytoplasm; part of cell periphery
Child terms with annotated genes: exocyst (17); septin ring (13); cortical cytoskeleton (110); septin complex (13); cortical endoplasmic reticulum (7); cell cortex region (30)
Aspect: cellular component
Evidence codes: IBA biological aspect of ancestor; IDA direct assay; IEA electronic annotation; IMP mutant phenotype; IPI physical interaction; ISS sequence or structural similarity; NAS non-traceable author statement

Genes annotated directly (72):
- ACTR1A (actin related protein 1A): located in, IDA PMID:22327364; IEA
- AKAP13 (A-kinase anchoring protein 13): located in, IDA PMID:11546812; IEA
- AKT1 (AKT serine/threonine kinase 1): located in, NAS (part of fibroblast; part of lamellipodium) PMID:19126672
- ANLN (anillin, actin binding protein): located in, IDA PMID:23870127; IEA
- ARF6 (ARF GTPase 6): located in, IDA PMID:10913182
- ARFIP2 (ARF interacting protein 2): located in, IDA PMID:9312003
- C2CD5 (C2 calcium dependent domain containing 5): located in, IDA PMID:21907143; IEA
- CD302 (CD302 molecule): located in, IDA PMID:17947679; IEA
- CEP85 (centrosomal protein 85): located in, IDA PMID:32107292; IEA
- CLASP1 (cytoplasmic linker associated protein 1): located in, IDA PMID:17113391; NAS PMID:28491287
- CLASP2 (cytoplasmic linker associated protein 2): located in, IDA PMID:17113391; NAS PMID:28491287; IEA
- CNKSR1 (connector enhancer of kinase suppressor of Ras 1): located in, IDA PMID:15075335
- CNP (2',3'-cyclic nucleotide 3' phosphodiesterase): is active in, ISS
- CTNNB1 (catenin beta 1): located in, IDA PMID:19038973
- CTSZ (cathepsin Z): located in, IDA (part of macrophage) PMID:19433310; IEA
- CTTN (cortactin): located in, IDA PMID:14742709; IDA (part of smooth muscle cell) PMID:24700464; ISS; IEA
- CYTIP (cytohesin 1 interacting protein): is active in, IBA | located in, IDA PMID:12606567
- DCTN1 (dynactin subunit 1): colocalizes with, IDA PMID:23509069 | located in, IDA PMID:23027904; IEA
- ENO1 (enolase 1): located in, IDA (part of macrophage) PMID:19433310
- EPB41 (erythrocyte membrane protein band 4.1): located in, IDA PMID:23870127; IEA
- EPB41L2 (erythrocyte membrane protein band 4.1 like 2): located in, IDA PMID:23870127; IEA
- ERC1 (ELKS/RAB6-interacting/CAST family member 1): located in, NAS PMID:28491287
- ERMN (ermin): is active in, IBA | located in, IDA PMID:20934411
- FAM110C (family with sequence similarity 110 member C): is active in, IBA | located in, IDA PMID:19698782
- FGFR2 (fibroblast growth factor receptor 2): located in, IDA PMID:17471512
- FRMPD1 (FERM and PDZ domain containing 1): colocalizes with, IMP PMID:18566450; IBA
- GAB1 (GRB2 associated binding protein 1): is active in, IEA
- GIPC1 (GIPC PDZ domain containing family member 1): located in, IDA PMID:12857860
- GNAI1 (G protein subunit alpha i1): located in, IPI PMID:15537540; IDA PMID:22327364; IDA PMID:23870127; IEA
- GPSM1 (G protein signaling modulator 1): colocalizes with, IDA PMID:18566450
- GPSM2 (G protein signaling modulator 2): colocalizes with, IMP PMID:22074847 | is active in, IBA | located in, IPI PMID:15537540; IDA PMID:21816348; IDA PMID:23027904; IDA (existence overlaps metaphase) PMID:23783028; 2 more
- GRB2 (growth factor receptor bound protein 2): is active in, IEA
- GRM7 (glutamate metabotropic receptor 7): located in, IDA PMID:9630572
- GYS2 (glycogen synthase 2): located in, ISS
- INSC (INSC spindle orientation adaptor protein): colocalizes with, IMP PMID:22074847 | located in, IEA
- KANK1 (KN motif and ankyrin repeat domains 1): located in, IDA PMID:24120883; IDA PMID:27410476; NAS PMID:28491287; IEA
- KANK2 (KN motif and ankyrin repeat domains 2): located in, NAS PMID:28491287
- KCNC3 (potassium voltage-gated channel subfamily C member 3): located in, IDA PMID:26997484; IEA
- KHDC3L (KH domain containing 3 like, subcortical maternal complex member): located in, NAS PMID:25542835; ISS; IEA
- KIF21A (kinesin family member 21A): located in, NAS PMID:28491287; IEA
- MELK (maternal embryonic leucine zipper kinase): located in, IDA PMID:16159311
- MYH10 (myosin heavy chain 10): located in, IDA PMID:7699007; IEA
- MYL12B (myosin light chain 12B): located in, IDA PMID:23870127
- MYO6 (myosin VI): located in, ISS
- MYO9B (myosin IXB): located in, IDA PMID:8907710; IEA
- NEDD4 (NEDD4 E3 ubiquitin protein ligase): located in, IDA PMID:9990509
- NLRP2 (NLR family pyrin domain containing 2): located in, NAS PMID:25542835
- NLRP5 (NLR family pyrin domain containing 5): is active in, IBA | located in, NAS PMID:25542835; ISS
- NLRP7 (NLR family pyrin domain containing 7): located in, NAS PMID:25542835; IDA PMID:37148315; IEA
- NUCLEOLIN (nucleolin multifunctional protein): located in, IDA PMID:16403913
- NUMA1 (nuclear mitotic apparatus protein 1): located in, IPI PMID:15537540; IDA PMID:22327364; IDA (existence overlaps metaphase) PMID:23783028; IDA PMID:23870127; 1 more
- OOEP (oocyte expressed protein): located in, NAS PMID:25542835; ISS
- OSR1 (odd-skipped related transcription factor 1): located in, ISS (part of brain; part of lens of camera-type eye; part of lens cortex; part of lens fiber cell; part of lens of camera-type eye)
- PADI6 (peptidyl arginine deiminase 6): located in, NAS PMID:25542835
- PAFAH1B1 (platelet activating factor acetylhydrolase 1b regulatory subunit 1): located in, IDA PMID:11940666
- PFN1 (profilin 1): located in, IDA (part of smooth muscle cell) PMID:24700464
- PHLDB2 (pleckstrin homology like domain family B member 2): located in, IDA PMID:24120883; NAS PMID:28491287; IEA
- PPFIA1 (PPFI scaffold protein A1): located in, IDA PMID:24120883; NAS PMID:28491287; IEA
- PPFIBP1 (PPFIB scaffold protein 1): located in, IDA PMID:24120883; NAS PMID:28491287; IEA
- RAC1 (Rac family small GTPase 1): is active in, ISS PMID:17448994 | located in, IDA (part of fibroblast; part of lamellipodium) PMID:19126672
- RHOA (ras homolog family member A): located in, IDA PMID:16103226; IEA
- RYR1 (ryanodine receptor 1): located in, IDA PMID:11206130
- SCIN (scinderin): located in, ISS
- SEPTIN2 (septin 2): colocalizes with, ISS | located in, IEA
- SNCA (synuclein alpha): located in, IDA PMID:19157893
- SPINK5 (serine peptidase inhibitor Kazal type 5): located in, IDA PMID:12915442
- SPIRE1 (spire type actin nucleation factor 1): is active in, IBA | located in, ISS
- SPIRE2 (spire type actin nucleation factor 2): is active in, IBA | located in, ISS; IEA
- STK39 (serine/threonine kinase 39): located in, ISS (part of lens of camera-type eye; part of epithelium of lens; part of lens fiber cell; part of brain; part of lens of camera-type eye); IEA
- TLE6 (TLE family member 6, subcortical maternal complex member): located in, NAS PMID:25542835; ISS
- TSC1 (TSC complex subunit 1): located in, IDA PMID:10806479
- WDPCP (WD repeat containing planar cell polarity effector): colocalizes with, ISS

Genes annotated directly: located in, IEA (93):
ADD3, AGTRAP, AKAP12, ARC, ARHGAP19, ARHGAP32, ARHGEF7, ASTN2, AXIN1, BFSP1, BFSP2, BIN2, CABP1, CAV1, CLIC5, COBLL1, CORO1A, CORO1C, CRIP2, CSNK1G2, CTTNBP2, DBN1, DCTN4, DENND2B, DST,
ENO2, EZR, FER, FERMT2, FGB, FGF1, FIGNL2, FLNA, FLNB, FMNL1, FNBP1, FNBP1L, FSCN1, GAD1, GLRX3, GRK4, HAX1, HIP1R, HMCN1, HMCN2, ILK, ITCH, ITPR2, KDF1, LASP1,
MAP2K1, MARCKS, MICAL3, MISP, MPP7, MYH9, MYL9, MYO10, MYO1C, MYO1D, MYO7A, NEDD9, NRBP1, NSMF, OR2C1, PDZD4, PLA2G4C, POTEF, PRKCZ, PRKD1, PSEN1, PTK2, PTK2B, PXN, RAI14,
RASAL3, RIC8A, RIC8B, SAPCD2, SLC38A8, SNAP25, SPRR4, SPTA1, SPTAN1, SPTB, SPTBN2, SPTBN4, STIL, STOX1, TRAF2, TRAF6, TRAK1, TRIP10

Genes annotated directly: located in, ISS; IEA (7):
FAM110A, COBL, EPS8, FMN2, DBNL, MKLN1, AKT2

Genes annotated directly: is active in, IBA (14):
- CLIP1 (CAP-Gly domain containing linker protein 1)
- CLIP2 (CAP-Gly domain containing linker protein 2)
- CLIP3 (CAP-Gly domain containing linker protein 3)
- CLIP4 (CAP-Gly domain containing linker protein family member 4)
- DYNC1H1 (dynein cytoplasmic 1 heavy chain 1)
- ECT2 (epithelial cell transforming 2)
- IQGAP2 (IQ motif containing GTPase activating protein 2)
- IQGAP3 (IQ motif containing GTPase activating protein 3)
- KIAA1614 (KIAA1614)
- PARD3B (par-3 family cell polarity regulator beta)
- PARD6A (par-6 family cell polarity regulator alpha)
- PARD6G (par-6 family cell polarity regulator gamma)
- PFN4 (profilin family member 4)
- TBCB (tubulin folding cofactor B)

Genes annotated directly: is active in, IBA | located in, IEA (4):
- ACTR2 (actin related protein 2)
- IQGAP1 (IQ motif containing GTPase activating protein 1)
- PARD3 (par-3 family cell polarity regulator)
- PARD6B (par-6 family cell polarity regulator beta)

Complexes and other annotated entities (4):
- Cortical microtubule stabilization complex, KANK1 variant: located in, NAS PMID:28491287
- Cortical microtubule stabilization complex, KANK2 variant: located in, NAS PMID:28491287
- GNAI1-GPSM2-NUMA1, spindle orientation complex: located in, IPI PMID:15537540
- Subcortical maternal complex: located in, NAS PMID:25542835

Further genes annotated to more specific terms (135):
- MED28 (mediator complex subunit 28)
- CAPZA3 (capping actin protein of muscle Z-line subunit alpha 3)
- ACTN1 (actinin alpha 1)
- MPP1 (MAGUK p55 scaffold protein 1)
- EXOC3L1 (exocyst complex component 3 like 1)
- MAEA (macrophage erythroblast attacher, E3 ubiquitin ligase)
- DMTN (dematin actin binding protein)
- ARPC5 (actin related protein 2/3 complex subunit 5)
- SEPTIN7 (septin 7)
- WASHC1 (WASH complex subunit 1)
- EXOC8 (exocyst complex component 8)
- SPTBN5 (spectrin beta, non-erythrocytic 5)
- SEPTIN11 (septin 11)
- LLGL1 (LLGL scribble cell polarity complex component 1)
- EXOC3L4 (exocyst complex component 3 like 4)
- PPFIA3 (PPFI scaffold protein A3)
- SHROOM4 (shroom family member 4)
- SPTBN1 (spectrin beta, non-erythrocytic 1)
- EPB42 (erythrocyte membrane protein band 4.2)
- CAP1 (cyclase associated actin cytoskeleton regulatory protein 1)
- CAPZA2 (capping actin protein of muscle Z-line subunit alpha 2)
- SELE (selectin E)
- CALB1 (calbindin 1)
- TMEM201 (transmembrane protein 201)
- KNCN (kinocilin)
- RTKN (rhotekin)
- LANCL2 (LanC like glutathione S-transferase 2)
- CTBP1 (C-terminal binding protein 1)
- SEPTIN12 (septin 12)
- CAPZA1 (capping actin protein of muscle Z-line subunit alpha 1)
- GUCY1B1 (guanylate cyclase 1 soluble subunit beta 1)
- CFL1 (cofilin 1)
- KRT19 (keratin 19)
- SEPTIN14 (septin 14)
- OSBPL8 (oxysterol binding protein like 8)
- CAPZB (capping actin protein of muscle Z-line subunit beta)
- SH3BP1 (SH3 domain binding protein 1)
- ACTN3 (actinin alpha 3)
- RAPGEF3 (Rap guanine nucleotide exchange factor 3)
- PPP1R9A (protein phosphatase 1 regulatory subunit 9A)
- GMFG (glia maturation factor gamma)
- MYO1A (myosin IA)
- GYPC (glycophorin C (Gerbich blood group))
- COTL1 (coactosin like F-actin binding protein 1)
- ASPH (aspartate beta-hydroxylase)
- SEPTIN1 (septin 1)
- RIMS1 (regulating synaptic membrane exocytosis 1)
- LLGL2 (LLGL scribble cell polarity complex component 2)
- FLOT2 (flotillin 2)
- STIMATE (STIM activating enhancer)
- GMFB (glia maturation factor beta)
- CIB2 (calcium and integrin binding family member 2)
- PLEKHH2 (pleckstrin homology, MyTH4 and FERM domain containing H2)
- WDR1 (WD repeat domain 1)
- CDH2 (cadherin 2)
- MTSS2 (MTSS I-BAR domain containing 2)
- PHLDB1 (pleckstrin homology like domain family B member 1)
- PKD2 (polycystin 2, transient receptor potential cation channel)
- TRPV4 (transient receptor potential cation channel subfamily V member 4)
- FABP2 (fatty acid binding protein 2)
- EMD (emerin)
- MLPH (melanophilin)
- RDX (radixin)
- PPP1R9B (protein phosphatase 1 regulatory subunit 9B)
- MYRIP (myosin VIIA and Rab interacting protein)
- RIMS2 (regulating synaptic membrane exocytosis 2)
- VCL (vinculin)
- SNX9 (sorting nexin 9)
- HIP1 (huntingtin interacting protein 1)
- CALB2 (calbindin 2)
- STIM1 (stromal interaction molecule 1)
- TNFAIP2 (TNF alpha induced protein 2)
- RIMBP2 (RIMS binding protein 2)
- WASL (WASP like actin nucleation promoting factor)
- EXOC1 (exocyst complex component 1)
- SAMD14 (sterile alpha motif domain containing 14)
- FLOT1 (flotillin 1)
- PRKCB (protein kinase C beta)
- EXOC4 (exocyst complex component 4)
- EXOC2 (exocyst complex component 2)
- EXOC3 (exocyst complex component 3)
- RIMS3 (regulating synaptic membrane exocytosis 3)
- TMOD1 (tropomodulin 1)
- MYZAP (myocardial zonula adherens protein)
- SHROOM2 (shroom family member 2)
- OSBPL2 (oxysterol binding protein like 2)
- ARPC5L (actin related protein 2/3 complex subunit 5 like)
- DSTN (destrin, actin depolymerizing factor)
- PLS1 (plastin 1)
- BSN (bassoon presynaptic cytomatrix protein)
- SEPTIN6 (septin 6)
- SHROOM3 (shroom family member 3)
- SEPTIN5 (septin 5)
- RAB10 (RAB10, member RAS oncogene family)
- DLC1 (DLC1 Rho GTPase activating protein)
- PCLO (piccolo presynaptic cytomatrix protein)
- MAPRE1 (microtubule associated protein RP/EB family member 1)
- EXOC6B (exocyst complex component 6B)
- SLC2A1 (solute carrier family 2 member 1)
- MYADM (myeloid associated differentiation marker)
- CDH1 (cadherin 1)
- PJVK (pejvakin)
- SHROOM1 (shroom family member 1)
- SEPTIN3 (septin 3)
- SEPTIN8 (septin 8)
- DLG4 (discs large MAGUK scaffold protein 4)
- CTNNA2 (catenin alpha 2)
- ACTB (actin beta)
- PIEZO1 (piezo type mechanosensitive ion channel component 1 (Er blood group))
- SEPTIN10 (septin 10)
- SEPTIN4 (septin 4)
- EXOC7 (exocyst complex component 7)
- EEF1A1 (eukaryotic translation elongation factor 1 alpha 1)
- TMC2 (transmembrane channel like 2)
- TPM4 (tropomyosin 4)
- ACTN2 (actinin alpha 2)
- TRPC4 (transient receptor potential cation channel subfamily C member 4)
- MYO5B (myosin VB)
- GSN (gelsolin)
- ACTN4 (actinin alpha 4)
- EXOC6 (exocyst complex component 6)
- ERC2 (ELKS/RAB6-interacting/CAST family member 2)
- EXOC3L2 (exocyst complex component 3 like 2)
- PDE4DIP (phosphodiesterase 4D interacting protein)
- FCHSD1 (FCH and double SH3 domains 1)
- SEPTIN9 (septin 9)
- PIEZO2 (piezo type mechanosensitive ion channel component 2)
- NF2 (NF2, moesin-ezrin-radixin like (MERLIN) tumor suppressor)
- CLDN5 (claudin 5)
- EXOC5 (exocyst complex component 5)
- CAPN2 (calpain 2)
- C2CD2L (C2CD2 like)
- SLC4A1 (solute carrier family 4 member 1 (Diego blood group))
- NOS2 (nitric oxide synthase 2)
- TCHP (trichoplein keratin filament binding)
